adherens junction
Sus scrofa, Gene Ontology annotations

A cell-cell junction composed of the epithelial cadherin-catenin complex. The epithelial cadherins, or E-cadherins, of each interacting cell extend through the plasma membrane into the extracellular space and bind to each other. The E-cadherins bind to catenins on the cytoplasmic side of the membrane, where the E-cadherin-catenin complex binds to cytoskeletal components and regulatory and signaling molecules.

Identifier: GO:0005912
Synonyms: cell-cell adherens junction
Parent terms: is a cell-cell junction
Child terms with annotated genes: spot adherens junction (1); zonula adherens (3); MPP7-DLG1-LIN7 complex (4)
Aspect: cellular component
Evidence codes: IBA biological aspect of ancestor; IEA electronic annotation; ISS sequence or structural similarity

Genes annotated directly (8):
- SMAD7 (SMAD family member 7): colocalizes with, IEA
- APC (APC regulator of WNT signaling pathway): colocalizes with, IEA
- MICALL1 (MICAL like 1): is active in, IEA
- NECTIN1 (nectin cell adhesion molecule 1): located in, IEA | is active in, IBA
- VCL (vinculin): is active in, IBA | located in, ISS; IEA
- CDH5 (cadherin 5): is active in, IBA | located in, ISS; IEA
- EHD4 (EH domain containing 4): is active in, IEA
- CTNND1 (catenin delta 1): is active in, IBA | located in, IEA | part of, IEA

Genes annotated directly: is active in, IBA | located in, IEA (25):
- JUP (junction plakoglobin)
- JCAD (junctional cadherin 5 associated)
- FRMD4A (FERM domain containing 4A)
- CDH3 (cadherin 3)
- ARVCF (ARVCF delta catenin family member)
- SCRIB (scribble planar cell polarity protein)
- FAT2 (FAT atypical cadherin 2)
- PARD3 (par-3 family cell polarity regulator)
- PKP3 (plakophilin 3)
- POF1B (POF1B actin binding protein)
- MPP4 (MAGUK p55 scaffold protein 4)
- CTNNA1 (catenin alpha 1)
- CDH2 (cadherin 2)
- NF2 (NF2, moesin-ezrin-radixin like (MERLIN) tumor suppressor)
- FRMD4B (FERM domain containing 4B)
- NECTIN4 (nectin cell adhesion molecule 4)
- AFDN (afadin, adherens junction formation factor)
- LIMD1 (LIM domain containing 1)
- PDLIM7 (PDZ and LIM domain 7)
- CTNNB1 (catenin beta 1)
- PGM5 (phosphoglucomutase 5)
- PALS1 (protein associated with LIN7 1, MAGUK p55 family member)
- NECTIN3 (nectin cell adhesion molecule 3)
- CTNNA3 (catenin alpha 3)
- ESAM (endothelial cell adhesion molecule)

Genes annotated directly: is active in, IBA (40):
- A0A5G2QNQ2
- ADD1 (adducin 1)
- CDH10 (cadherin 10)
- CDH11 (cadherin 11)
- CDH12 (cadherin 12)
- CDH13 (cadherin 13)
- CDH15 (cadherin 15)
- CDH17 (cadherin 17)
- CDH18 (cadherin 18)
- CDH19 (cadherin 19)
- CDH20 (cadherin 20)
- CDH22 (cadherin 22)
- CDH24 (cadherin 24)
- CDH4 (cadherin 4)
- CDH6 (cadherin 6)
- CDH7 (cadherin 7)
- CDH9 (cadherin 9)
- CELSR3 (cadherin EGF LAG seven-pass G-type receptor 3)
- CTNND2 (catenin delta 2)
- ERBIN (erbb2 interacting protein)
- EZR (ezrin)
- KIF13B (kinesin family member 13B)
- KIF14 (kinesin family member 14)
- MSN (moesin)
- PARD3B (par-3 family cell polarity regulator beta)
- PDLIM1 (PDZ and LIM domain 1)
- PDLIM2 (PDZ and LIM domain 2)
- PDLIM3 (PDZ and LIM domain 3)
- PDLIM4 (PDZ and LIM domain 4)
- PDLIM5 (PDZ and LIM domain 5)
- PKP1 (plakophilin 1)
- PKP2 (plakophilin 2)
- PKP4 (plakophilin 4)
- PVR (PVR cell adhesion molecule)
- RDX (radixin)
- SHROOM1 (shroom family member 1)
- SHROOM2 (shroom family member 2)
- SHROOM4 (shroom family member 4)
- TP53BP2 (tumor protein p53 binding protein 2)
- WTIP (WT1 interacting protein)

Genes annotated directly: located in, IEA (60):
- ACTB (actin beta)
- ADAM10 (ADAM metallopeptidase domain 10)
- AHI1 (Abelson helper integration site 1)
- ALOX15B (arachidonate 15-lipoxygenase type B)
- CCDC85A (coiled-coil domain containing 85A)
- CCDC85B (coiled-coil domain containing 85B)
- CCDC85C (coiled-coil domain containing 85C)
- CD99L2 (CD99 molecule like 2)
- CDC42EP4 (CDC42 effector protein 4)
- CDCA3 (cell division cycle associated 3)
- CDH1 (cadherin 1)
- CRB1 (crumbs cell polarity complex component 1)
- CTNNA2 (catenin alpha 2)
- CXADR (CXADR Ig-like cell adhesion molecule)
- CYTH3 (cytohesin 3)
- DLG5 (discs large MAGUK scaffold protein 5)
- DLL1 (delta like canonical Notch ligand 1)
- DSC2 (desmocollin 2)
- DSP (desmoplakin)
- EFNA5 (ephrin A5)
- EPB41L4A (erythrocyte membrane protein band 4.1 like 4A)
- EPB41L4B (erythrocyte membrane protein band 4.1 like 4B)
- EPB41L5 (erythrocyte membrane protein band 4.1 like 5)
- F1SNX3
- FERMT2 (FERM domain containing kindlin 2)
- FLOT1 (flotillin 1)
- FLOT2 (flotillin 2)
- FRMD5 (FERM domain containing 5)
- JAG1 (jagged canonical Notch ligand 1)
- KIFC3 (kinesin family member C3)
- KLHL24 (kelch like family member 24)
- MPP3 (MAGUK p55 scaffold protein 3)
- MPP7 (MAGUK p55 scaffold protein 7)
- MYH9 (myosin heavy chain 9)
- MYO1E (myosin IE)
- NDRG1 (N-myc downstream regulated 1)
- NEXN (nexilin F-actin binding protein)
- NIBAN2 (niban apoptosis regulator 2)
- NOTCH1 (notch receptor 1)
- NPHP1 (nephrocystin 1)
- PDZD11 (PDZ domain containing 11)
- PLPP3 (phospholipid phosphatase 3)
- PTPN3 (protein tyrosine phosphatase non-receptor type 3)
- PTPN4 (protein tyrosine phosphatase non-receptor type 4)
- PTPRM (protein tyrosine phosphatase receptor type M)
- RND1 (Rho family GTPase 1)
- SH3BP1 (SH3 domain binding protein 1)
- SSX2IP (SSX family member 2 interacting protein)
- TBCD (tubulin folding cofactor D)
- TJP2 (tight junction protein 2)
- TLN1 (talin 1)
- TMEM204 (transmembrane protein 204)
- TMEM47 (transmembrane protein 47)
- TMIGD1 (transmembrane and immunoglobulin domain containing 1)
- TNK2 (tyrosine kinase non receptor 2)
- TSPAN33 (tetraspanin 33)
- VEGFA (vascular endothelial growth factor A)
- VEZT (vezatin, adherens junctions transmembrane protein)
- WNK3 (WNK lysine deficient protein kinase 3)
- ZYX (zyxin)

Further genes annotated to more specific terms (4):
LIN7A LIN7B LIN7C PLEKHA7
